Gene set: pon2
Organism: Homo sapiens
Source: Harmonizome dataset GeneRIF Biological Term Annotations
Set type: biological term
Association: gene-biological term associations from literature-supported statements describing functions of genes
Measurement: association by literature curation
paraoxonase 2. This gene encodes a member of the paraoxonase gene family, which includes three known members located adjacent to each other on the long arm of chromosome 7. The encoded protein is ubiquitously expressed in human tissues, membrane-bound, and may act as a cellular antioxidant, protecting cells from oxidative stress. Hydrolytic activity against acylhomoserine lactones, important bacterial quorum-sensing mediators, suggests the encoded protein may also play a role in defense responses to pathogenic bacteria. Mutations in this gene may be associated with vascular disease and a number of quantitative phenotypes related to diabetes. Alternatively spliced transcript variants encoding different isoforms have been described. [provided by RefSeq, Jul 2008] (NCBI Entrez Gene Database, 5445)

Genes (11):
CCL11 GSTM1 GSTT1 PDGFRB PLAU PON1 PON2 PON3 PPARG SOD2 SREBF2
